MYCL (MYCL proto-oncogene, bHLH transcription factor)
Homo sapiens, ChEA3 tissue library, fibroblast

Content: genes co-expressed with the factor in samples of this tissue

Co-expressed genes (300):
IGFBPL1, HES6, TSPAN33, NEUROG2, TAC3, SFTPA2, C14orf180, NNAT, DISP3, PGA5, GADD45G, NGB, LRRC10B, ARHGAP9, TTYH2, TCHH, RASL11B, NTRK1, NEUROG3, SYT7, IGHE, ANKS1A, FAM222A, CRACDL, SEMA5B,
ZBTB18, CHRNA3, CNIH2, ZDHHC22, KRTAP3-2, HAPLN4, ATP1A3, ITGA9, RCOR2, DLL3, SLC18A3, SSTR3, PBXIP1, SHD, TNFRSF18, PPP1R16B, SEMA6B, TRIM10, KRTAP4-2, MYO7A, ITGA7, UNC5A, GMIP, C1QL1, MTRNR2L4,
HEPACAM2, NEUROD4, SLC32A1, KRTAP9-2, SPMAP2, WNT10A, ZNF106, RELL1, ZNF462, SLC17A1, STYXL2, GLCE, PPP1R17, KRTAP9-3, PTPN5, KRTAP4-4, APBA2, NCS1, PPP2R1B, LRIG1, GATM, ICAM5, GKAP1, MEX3A, MAPK8IP1,
MIB1, WFIKKN2, INSM1, NKAIN1, SCN7A, LRP4, SLC44A3, GRM2, KDM1A, VASH2, SPTBN2, MAPK15, ACLY, KRTAP9-8, MARCKSL1, DBN1, TBC1D16, GGTLC3, MYBPC2, TRAF4, LRFN1, TMEM63C, LRRC8B, KALRN, PCBP4,
CRACD, ACTN3, NECTIN1, PVALB, TBC1D3F, AIF1L, MAPK8IP3, GTF3C1, GPC2, INSRR, JARID2, CBX2, PPFIA4, N4BP3, TSPAN9, CACNG5, SALL2, CUZD1, MCC, IGSF21, ATP2B3, COL26A1, F11R, RIMS4, BCR,
DENND1C, GLDC, ARHGAP42, FGD6, TSPAN13, MAN2A1, RAPGEF5, MYCN, ACER2, CCDC88C, LIMD1, FHDC1, TFDP2, VRTN, CHD7, PTPRG, KCNK5, MTRNR2L6, PHC1, SINHCAF, CXADR, SORL1, CHST8, MICAL1, KCNK12,
HK1, LIN28A, RHBDL3, TTC9, CHD4, KCNQ2, SSTR2, HSPA12A, SNRPN, KLHL25, RALGDS, DEFB124, CD24, LAMA1, ADCY5, CLDN6, HSD11B2, IQGAP2, CRYBG3, KCNJ6, SMARCA5, AP1M2, KRTAP9-7, ADGRG5, ARL5B,
TEAD2, ZIC2, LRRN1, MUSTN1, FGFR4, CAMKV, MAL2, EPHA1, IGF2BP1, TUBB2B, PROM1, SPOCK2, GPRIN2, PRSS8, CBLC, SPINT1, FGFR2, CHRNA1, CGN, WNK2, LARGE2, PCDH1, KIF21B, GRID2, SYT6,
CHST4, FAM53B, FBXO10, CSPG4P10, TOP2B, GABRB3, WSCD1, TMEM125, CNMD, VANGL2, ZFP42, CECR2, YBX2, SLC16A1, GALNT17, TUNAR, DDB1, PRSS50, JMJD1C, IGSF9B, UGT3A2, COBL, BEND4, MGAT4A, LAPTM4B,
SALL4, ADD2, SORD, MBTD1, KDF1, RP11-1415C14.3, HTR7, SEL1L3, CDH1, MAP7, FGFBP3, TC2N, SMARCC1, PLA2G3, GRIK5, PTPRZ1, LIN28B, KLHDC7A, CACNA1B, PROKR1, ADRA2B, BNIP3P9, RCC2, MYO5B, SEPHS1,
TRIM71, ALPL, SSBP3, CCDC177, TRIM24, ESRP1, CDK18, PKDCC, P2RY1, NECAB3, CACNA2D2, SLC7A3, CRIP3, KLHL23, KIRREL2, AMER1, MFSD6L, AFDN, TAFA4, CGNL1, IGF2BP3, NLGN4X, MRAP2, CRIPTO, LCK,
FAM169A, LSR, VWDE, ARVCF, PTPRD, PLSCR5, TMEM151B, DSG2, TENT5B, USP44, KDR, PRSS45P, KLHDC8A, ARID3B, EPB41, STK26, RNF44, PDZD4, NINJ1, FNBP1L, RAX, COQ8A, PRKCQ, ANO9, EYA4
